Curated Gene Ontology annotations of one organism
Evidence codes: ISS sequence or structural similarity

cytoplasm (cellular component, GO:0005737)
- gyrB (DNA gyrase subunit B): located in, ISS

Organism: Cytophaga aurantiaca
